natural killer cell activation involved in immune response
Homo sapiens, Harmonizome dataset GO Biological Process Annotations

The change in morphology and behavior of a natural killer cell resulting from exposure a cytokine, chemokine, cellular ligand, or soluble factor, leading to the initiation or perpetuation of an immune response. (Gene Ontology, GO_0002323)

Link: http://amigo.geneontology.org/amigo/term/GO:0002323
Set type: biological process
Association: gene-biological process associations from curated gene annotations
Measurement: association by literature curation

Genes (21):
STX11, RAB27A, IFNA16, IFNA21, IFNA14, IFNA10, VAMP2, IL12B, IFNW1, IFNA4, IFNA8, IFNE, IFNB1, IFNK, KLRF2, VAMP7, UNC13D, IFNA5, IFNA17, IFNA6, IFNA7
